# nuclear pore inner ring

Organism: Saccharomyces cerevisiae S288C
Source: Gene Ontology annotations
Aspect: cellular component
Evidence codes: IBA biological aspect of ancestor; IDA direct assay; IEA electronic annotation

A subcomplex of the nuclear pore complex (NPC) that forms the inner rings of the core scaffold, a lattice-like structure that gives the NPC its shape and strength. In S. cerevisiae, the two inner rings are each composed of Nup192p, Nup188p, Nup170p and Nup157p. In vertebrates, the two inner rings are each composed of Nup205, Nup188 and Nup155. Components are arranged in 8-fold symmetrical 'spokes' around the central transport channel. A single 'spoke', can be isolated and is sometimes referred to as the Nup170 complex.

Genes annotated directly (4):
- NUP157 (Nup157p): part of, IDA PMID:18046406; IBA; IEA
- NUP170 (Nup170p): part of, IDA PMID:18046406; IBA; IEA
- NUP188 (Nup188p): part of, IDA PMID:18046406; IBA
- NUP192 (Nup192p): part of, IDA PMID:18046406; IBA

Identifier: GO:0044611
Synonyms: Nup170 complex
Parent terms: is a nuclear protein-containing complex; part of nuclear pore
